regulation of purine nucleotide catabolic process
Candida albicans SC5314, Gene Ontology annotations

Any process that modulates the frequency, rate or extent of the chemical reactions and pathways resulting in the breakdown of purine nucleotides.

Identifier: GO:0033121
Synonyms: regulation of purine nucleotide breakdown; regulation of purine nucleotide catabolism; regulation of purine nucleotide degradation
Parent terms: is a regulation of nucleotide catabolic process; is a regulation of purine nucleotide metabolic process
Regulates: regulates purine nucleotide catabolic process
Child terms with annotated genes: regulation of glycolytic process (4); positive regulation of purine nucleotide catabolic process (2)
Aspect: biological process
Evidence codes: IMP mutant phenotype

Genes annotated directly (1):
- PPR1 (Ppr1p): acts upstream of or within, IMP PMID:27321996

Further genes annotated to more specific terms (4):
- SNF4 (AMP-activated serine/threonine-protein kinase regulatory subunit)
- GAL4 (galactose-responsive transcription factor)
- GCR3 (Gcr3p)
- TYE7 (regulatory transcription factor TYE7)
